GO term: U1 snRNP binding
Species: Mus musculus
Database: Gene Ontology annotations
Description: Binding to a U1 small nuclear ribonucleoprotein particle.
Identifier: GO:1990446
Parent terms: is a snRNP binding
Aspect: molecular function
Evidence codes: IBA biological aspect of ancestor; IEA electronic annotation; ISO sequence orthology

Genes annotated directly (4):
- Rbm39 (RNA binding motif protein 39): enables, IBA
- Snrnp70 (small nuclear ribonucleoprotein 70 (U1)): enables, ISO; IEA
- Snrpa (small nuclear ribonucleoprotein polypeptide A): enables, ISO; IEA
- Snrpb (small nuclear ribonucleoprotein B): enables, ISO; IEA

Genes annotated directly: enables, ISO (6):
- Snrpc (U1 small nuclear ribonucleoprotein C)
- Snrpd1 (small nuclear ribonucleoprotein D1)
- Snrpd2 (small nuclear ribonucleoprotein D2)
- Snrpd3 (small nuclear ribonucleoprotein D3)
- Snrpe (small nuclear ribonucleoprotein E)
- Snrpg (small nuclear ribonucleoprotein polypeptide G)
